Organism: Caenorhabditis elegans
Source: Alliance of Genome Resources disease annotations
Evidence codes: IEA electronic annotation

Associated genes (1):
- bckd-1B (2-oxoisovalerate dehydrogenase subunit beta, mitochondrial): implicated via orthology, IEA based on BCKDHB (Hsa), Bckdhb (Mmu)

Disease: maple syrup urine disease type IB
A maple syrup urine disease that is characterized by mental and physical retardation, feeding problems, and a maple syrup odor to the urine and that has material basis in homozygous or compound heterozygous mutation in the BCKDHB gene, which encodes a subunit of the branched-chain alpha-keto acid dehydrogenase complex (BCKDC), on chromosome 6q14.
Identifier: DOID:0061206
Synonyms: BCKDHB-related condition; BCKDHB-RELATED DISORDERS; MAPLE SYRUP URINE DISEASE, CLASSIC, TYPE IB; maple syrup urine disease, type 1B; MSUD1B
Parent terms: is a autosomal recessive disease; is a maple syrup urine disease
